Monosomy 7 Myelodysplasia and Leukemia Syndrome 2
Rattus norvegicus, Rat Genome Database disease ontology annotations

Identifier: DOID:9003302
Synonyms: M7MLS2
Parent terms: is a Monosomy 7 Myelodysplasia and Leukemia Syndrome
Evidence codes: ISO sequence orthology

Genes annotated directly (1):
- Samd9 (sterile alpha motif domain containing 9): ISO from OMIM; ISO from ClinVar PMID:16960814
